Organism: Rattus norvegicus
Source: Alliance of Genome Resources disease annotations
Evidence codes: IEA electronic annotation

Associated genes (1):
- Map2k2 (mitogen activated protein kinase kinase 2): implicated via orthology, IEA based on MAP2K2 (Hsa)

Disease: cardiofaciocutaneous syndrome 4
A cardiofaciocutaneous syndrome that has material basis in heterozygous mutation in the MAPK2K2 gene on chromosome 19p13.3.
Identifier: DOID:0111463
Synonyms: CFC4; MAP2K2-RELATED CONDITION
Parent terms: is a autosomal dominant disease; is a cardiofaciocutaneous syndrome
